Organism: Homo sapiens
Source: Harmonizome dataset JASPAR Predicted Transcription Factor Targets
Set type: transcription factor
Association: target gene-transcription factor associations predicted using known transcription factor binding site motifs
Measurement: association by computational motif search

Genes (1372):
AAAS, ABCC10, ABHD12, ABHD17A, ABHD4, ABL2, ABR, ABRAXAS2, ACACA, ACAT1, ACBD4, ACRBP, ACTN4, ACTR3B, ACTR5, ACY3, ADA2, ADAM33, ADAMTS13, ADCK1, ADD3, AFAP1, AGER, AHCY, AIF1,
AIP, AKAP3, AKR1A1, ALDH1L2, ALDH7A1, ALDOA, ALKBH7, ALYREF, AMHR2, ANAPC16, ANGEL2, ANKLE1, ANKLE2, ANKRD13C, ANKRD34A, ANKRD40, ANKRD54, ANKRD6, ANXA6, ANXA8L1, AP1B1, AP3D1, AP4B1, APH1A, APOBEC3H,
APOC4, AQP3, ARHGAP33, ARHGAP9, ARHGDIA, ARHGEF15, ARIH2, ARL1, ARL10, ARL2BP, ARL6IP1, ARL8A, ARL9, ARMC1, ARPC2, ARSL, ART1, ART5, ASB16, ASGR1, ASL, ASMT, ATAD3C, ATE1, ATG4C,
ATIC, ATL3, ATP13A1, ATP5F1B, ATP5IF1, ATP5MC1, ATP5MF, ATP5MF-PTCD1, ATP5MGL, ATP5MJ, ATP6V0E1, ATP6V1F, ATP6V1G1, ATP6V1G2-DDX39B, ATP8A2, ATXN3, AZGP1, B3GNT8, B4GALT3, B9D2, BABAM1, BAK1, BAX, BAZ1B, BBC3,
BBLN, BCAR1, BCAT2, BCKDK, BCL2L13, BCL2L14, BCL7B, BCS1L, BEST3, BEX3, BLOC1S1, BLOC1S3, BMERB1, BNIP1, BORCS5, BRD2, BRF1, BRI3, BRI3BP, BRK1, BSPH1, C10orf62, C11ORF48, C11orf86, C14orf93,
C15orf61, C16orf54, C16orf82, C17orf67, C17orf78, C19orf25, C19orf38, C19orf53, C1orf216, C2, C20orf173, C22orf15, C22orf46P, C2orf42, C2orf68, C5AR1, C5AR2, C5orf24, C6orf132, C8orf76, CALML6, CALR3, CAMKK2, CAMSAP3, CAPG,
CAPN12, CAPS, CAPZB, CARHSP1, CARNMT1, CASC3, CASP10, CASP8AP2, CAST, CATSPERG, CBFA2T2, CBLC, CBR3, CBY3, CCAR1, CCDC17, CCDC89, CCDC9, CCL26, CCNC, CCNQP1, CCNY, CCT6A, CD14, CD160,
CD300LF, CD52, CD70, CD79A, CDC42, CDH1, CDIP1, CDK11A, CDK11B, CDK20, CDK5RAP1, CDKL3, CDS2, CDT1, CEACAM1, CELA1, CELA2A, CELA2B, CELA3B, CELF5, CENPV, CEP20, CERS2, CERS3, CERS5,
CES4A, CFC1, CFC1B, CFLAR, CGAS, CHADL, CHID1, CHLSN, CHMP4B, CHP1, CHRNA6, CIDEC, CILP2, CIMIP2A, CKAP5, CLCN7, CLDND2, CLEC17A, CLK1, CLK2, CLNS1A, CLPP, CLPX, CNEP1R1, CNN2,
CNNM3, CNPY3, CNR1, COA3, COA7, COASY, COLGALT1, COMMD7, COMTD1, COQ10A, COQ3, COQ4, COQ6, COQ9, CORO1A, CORO7, CORO7-PAM16, COX4I2, COX6A1, COX6B1, CPLANE2, CPNE1, CPSF2, CRACR2B, CRB3,
CRCP, CREBL2, CRK, CRKL, CROCC, CSF3, CSKMT, CSRNP2, CSRP1, CST6, CTHRC1, CTNND1, CTPS2, CTSB, CTSF, CTSS, CTSW, CWC25, CWF19L1, CYB5R3, CYP21A2, CYP2F1, DAG1, DAGLB, DAND5,
DCAF4L1, DCAF4L2, DCP1A, DDAH1, DDHD2, DDRGK1, DDX19A, DDX19B, DDX27, DDX39B, DDX43, DDX46, DDX55, DEDD2, DEFB121, DENND1C, DENND2A, DGCR8, DGLUCY, DHDH, DHPS, DHX16, DHX34, DHX37, DIP2B,
DIPK1B, DLK2, DMKN, DMRTC1, DMRTC1B, DNA2, DNAAF2, DNAJA3, DNAJB12, DNAJC11, DNAJC15, DNAJC28, DNAJC30, DNASE1L1, DNASE2, DNM1L, DNMT1, DOHH, DONSON, DOT1L, DPEP3, DPPA2, DPRX, DPY19L4, DRG2,
DTX2, DUSP11, E4F1, ECH1, ECSCR, EDEM2, EEF1AKMT2, EFCAB9, EFHC2, EHMT2, EID2, EIF1AX, EIF2B1, EIF2S2, EIF3A, EIF3C, EIF3CL, EIF3G, EIF4A3, EIF4G1, EIF4G3, EIF5A, ELAVL1, ELOF1, ELOVL1,
ELSPBP1, EMILIN3, EP400, EPCAM, EPHX3, EPOR, EPS8L1, ERCC2, ERCC3, ERICH5, ERV3-1, ERVV-2, ESCO1, ETHE1, ETV2, EVI5L, EXOC7, EXOSC10, EZH2, F12, FADD, FAM153A, FAM167B, FAM177A1, FAM180B,
FAM209B, FAM222B, FAM234A, FAM76A, FAM8A1, FAM9A, FAM9C, FANCF, FANCG, FAU, FBXL18, FBXL2, FBXL21P, FBXO17, FBXO27, FBXO31, FBXO47, FBXO7, FBXO9, FBXW10, FBXW10B, FCER2, FCGR1BP, FCGRT, FEM1A,
FIMP1, FKBPL, FLAD1, FLNB, FLOT1, FLYWCH1, FN3K, FN3KRP, FNBP4, FOXD2, FPR2, FSCN3, FSD1, FUT2, FUT5, FUT6, FXR2, FXYD4, FZD9, FZR1, G6PC3, G6PD, GABPB2, GADD45GIP1, GALK1,
GALR2, GAPDHS, GAPVD1, GAR1, GARIN5B, GARRE1, GCN1, GCNA, GCNT1, GDF15, GDPD1, GET3, GFUS, GGCX, GGNBP2, GGTLC1, GHDC, GIPC3, GJC1, GLB1, GLO1, GLOD4, GLTPD2, GLYCTK, GMFG,
GMPR2, GNA11, GNB2, GNL1, GOT1L1, GP6, GPAT4, GPATCH2, GPCPD1, GPHRB, GPI, GPKOW, GPN2, GRAMD1C, GRINA, GRIPAP1, GSG1, GSPT1, GTF2H4, GTF3C2, GTF3C5, GTPBP6, H2AC8, H3-3B, H3-5,
HAPLN2, HAS3, HAT1, HAUS1, HAUS4, HBA2, HBZ, HCG26, HCP5, HCRT, HDAC5, HDHD3, HDHD5, HEBP2, HERC4, HEXB, HEXD, HGSNAT, HHAT, HID1, HIGD1B, HINFP, HIPK4, HLA-E, HM13,
HMBS, HMGCL, HMOX2, HNRNPF, HOOK2, HORMAD1, HROB, HSDL1, HSPA9, HSPB1, HTR1D, HVCN1, HYCC1, ICAM2, ICMT, IDE, IFI35, IFNG, IFNL1, IFNLR1, IFT52, IGFLR1, IHO1, IKBKE, IL12RB1,
IL27RA, IL32, IL34, IL3RA, IL4, IL4I1, ILF2, IMMT, IMPDH1, ING5, INSL3, INTS5, IPO11, IPO5, IPPK, IQCE, IQCF1, IRAK2, IRGC, ITFG2, ITGA7, ITGAD, ITGAM, ITIH1, ITPA,
ITPRIPL1, IZUMO4, JAK3, JSRP1, KANK3, KANSL3, KASH5, KAT8, KCNJ14, KDM4C, KEAP1, KHDC1L, KIAA2013, KIF21A, KIF22, KIF27, KISS1R, KLC2, KLF1, KLHDC4, KLHL12, KLHL15, KLK15, KLRG2, KMT5A,
KPNA5, KPNB1, KRT25, KRTAP5-3, KRTAP5-8, KTI12, KXD1, L1CAM, LAGE3, LAMA1, LAPTM4B, LARS1, LAT2, LCOR, LDHC, LDLR, LENEP, LEO1, LETMD1, LHFPL7, LILRA5, LIMA1, LIMK1, LIN7B, LINC00685,
LIPH, LMAN2, LMBR1L, LMNB1, LMNB2, LOC391322, LOC401242, LONP1, LRIT3, LRR1, LRRC19, LRRC43, LRRC8A, LSM11, LSM12, LSM2, LSM4, LTB, LTK, LTO1, LUC7L, LUC7L2, LYAR, MAGOH, MAP1LC3A,
MAP1S, MAP3K5, MAPK1, MAPK15, MAPK3, MAPK8IP2, MAPRE1, MARS1, MASP2, MAT2B, MATK, MBNL1, MC1R, MCAT, MCEMP1, MCM4, MCRS1, MDC1, MDH2, MDN1, MED15, MED16, MED18, MEIG1, MEIOB,
MEPE, MGAT4B, MGRN1, MGST1, MIA2, MICU1, MIEN1, MIIP, MILR1, MIR3648-1, MIR3687-1, MISP, MKRN1, MLST8, MLXIPL, MMP26, MOGS, MORC3, MORN3, MPC1, MPHOSPH9, MRFAP1, MRPL35, MRPL4, MRPL45,
MRPL48, MRPS10, MRPS17, MST1R, MSTO1, MTERF4, MTIF2, MTMR12, MTMR14, MTOR, MTRES1, MUC16, MUC20, MVB12A, MYL11, MYL6, MYOCD, MZT2A, MZT2B, NAA10, NAA16, NAA25, NAA40, NACA, NAGA,
NANOGNB, NANOS2, NAPSA, NARS1, NAT16, NBPF14, NCAN, NCEH1, NCR3, NDE1, NDRG3, NDUFA12, NDUFA3, NDUFAB1, NDUFAF1, NDUFAF3, NELFCD, NEU1, NFATC2IP, NHP2, NIBAN3, NIFK, NINL, NIP7, NIPA1,
NIPA2, NIPSNAP1, NKRF, NKTR, NLRP12, NLRP2, NLRP4, NLRP9, NME2, NMNAT1, NMRK2, NNMT, NOA1, NOL3, NOMO1, NOMO2, NOMO3, NOP2, NOP58, NOS1, NOTCH3, NOTO, NPEPPS, NPRL3, NPW,
NQO1, NR1D1, NR1H3, NR1I3, NSA2, NSD2, NSUN5, NT5C, NT5M, NUCB1, NUDT3, NUP50, NUP98, NUPR1, NWD1, NXNL1, OASL, OCEL1, OCLM, ODF2, OGA, OPN1MW, OPN1MW2, OSBP2, OSBPL11,
OSCAR, OTUB1, OTUD4, PABIR3, PABPC4, PAGE1, PAIP2, PAK6, PALB2, PALM, PAN2, PANK2, PAPOLG, PARP10, PARP15, PCBD2, PCED1B, PCGF6, PCMT1, PDCD7, PDE4C, PDF, PDP2, PDPR, PDZD9,
PEAK3, PEBP1, PEX12, PEX39, PEX6, PGAM5, PGAP2, PGLS, PGS1, PHACTR4, PHKG1, PHKG2, PHLDB3, PIGB, PIGH, PIGO, PIGU, PIK3R4, PIP5K1A, PKN3, PLA2G1B, PLA2G4C, PLA2G6, PLAAT3, PLCD3,
PLEKHA4, PLEKHG4, PLEKHG5, PLEKHM1, PLIN2, PLIN5, PLOD1, PLPPR3, PLSCR3, PLTP, PLXNA3, PMS2, PNCK, PNLIPRP2, PNMA8B, PNPLA2, POC5, PODNL1, POLR2B, POLR2D, POLR2E, POLR2G, POLRMT, PPIL2, PPIL4,
PPIP5K1, PPM1G, PPP1CA, PPP1R14A, PPP1R14D, PPP1R15A, PPP1R27, PPP2R3B, PPP2R5D, PPP3CC, PRAM1, PRAMEF16, PRAMEF17, PRAMEF19, PRAMEF2, PRAMEF20, PRAP1, PRDM2, PRDX1, PRKCSH, PRM1, PRODH, PRODH2, PRPF3, PRPSAP1,
PRR13, PRR19, PRR23B, PRR30, PRR5, PRRC2A, PRRC2B, PRSS27, PRSS57, PSKH1, PSMB2, PSMB5, PSMD12, PSMD4, PSMD8, PSMD9, PSME4, PTAR1, PTBP2, PTGES3, PTP4A2, PTPMT1, PTPN11, PTPRA, PUM1,
PXMP4, PXN, QPRT, QTRT1, R3HDM4, RAB13, RAB25, RAB39A, RAB3D, RAB6A, RAB8A, RABAC1, RABEP1, RABEPK, RAD51, RAD52, RAF1, RAMAC, RAPGEF1, RBL1, RBM12, RBM14, RBM14-RBM4, RBM5, RBM6,
RBP7, RCC1L, RCN3, RDH12, RDH13, REC8, REPS2, RETN, REXO1L1P, REXO1L2P, RFC2, RFLNB, RGL2, RGL3, RGN, RGS20, RHBDF2, RHEBL1, RHOV, RHPN2, RIBC2, RIPOR1, RITA1, RLF, RMND5B,
RNASEH2A, RNF125, RNF168, RNF216, RNF39, RNF8, RNFT1, RP2, RPL11, RPL13, RPL26L1, RPL29, RPL3L, RPL41, RPL5, RPL6, RPL7L1, RPLP0, RPN2, RPP14, RPP40, RPS10, RPS10-NUDT3, RPS11, RPS13,
RPS15, RPS15A, RPS16, RPS24, RPS27, RPS6KA1, RPS6KB1, RPS7, RPS9, RPTOR, RRP1, RRP12, RS1, RTF1, RTKN, RUFY3, RYR1, S100A11, S100Z, S1PR2, SAE1, SAMHD1, SANBR, SAR1B, SBNO2,
SCAND1, SCGB2A1, SCN2B, SDC4, SEC61A2, SELE, SENP5, SENP7, SEPTIN4, SERF2, SERPINF1, SET, SETDB1, SETX, SFTPB, SGF29, SGK2, SGSM3, SH2B1, SHLD1, SHMT1, SIGLEC10, SIN3B, SIPA1L1, SIRAL2,
SIRT4, SKIC8, SLC10A3, SLC11A1, SLC12A6, SLC18B1, SLC19A4P, SLC25A16, SLC25A20, SLC25A23, SLC25A26, SLC25A35, SLC25A41, SLC26A1, SLC27A4, SLC30A6, SLC33A1, SLC35E2B, SLC38A12, SLC38A7, SLC39A3, SLC3A1, SLC44A2, SLC51B, SLC52A1,
SLC7A13, SLC7A7, SLC9A1, SMARCAD1, SMG1, SMG8, SMIM12, SMN1, SMN2, SMPDL3B, SMU1, SMURF1, SNAPIN, SNF8, SNHG32, SNIP1, SNRNP35, SNRNP70, SNRPC, SNRPD1, SNRPE, SNRPG, SNU13, SNUPN, SNX10,
SNX29, SNX3, SNX4, SORD, SPACA4, SPAG1, SPAST, SPATA3, SPATA31C1, SPATA31C2, SPC24, SPDYE1, SPDYE2, SPDYE2B, SPDYE5, SPHK2, SPINK2, SPMIP10, SPOP, SPOUT1, SPRED2, SPRYD4, SRR, SRSF3, SRSF5,
SRSF7, SSC4D, ST20, ST6GAL1, ST8SIA5, STAP2, STIL, STING1, STOX1, STRADA, STX1B, SUMF1, SUMO1, SUMO2, SUPT5H, SUSD5, SYDE1, SYNGR2, SYNPO2L, SYPL1, SYPL2, SYS1, SYT12, SYT3, SZRD1,
TAB1, TAC3, TACC1, TACO1, TAF1C, TAF1L, TAF5, TAF6, TAFAZZIN, TARDBP, TARM1, TASL, TBC1D10C, TBC1D12, TBC1D13, TBL2, TCEA1, TCEA2, TCF19, TCHP, TCTN1, TECR, TEDDM1, TEFM, TERF2,
TESMIN, TEX11, TEX261, TFCP2, TFPT, TGIF2LX, TGIF2LY, THEM5, THEMIS2, THRSP, THUMPD1, THUMPD3, TICAM1, TIMP2, TIPE2, TIPIN, TLE2, TLE5, TM2D1, TM4SF19, TMC5, TMC7, TMCO2, TMED4, TMEM101,
TMEM102, TMEM115, TMEM167B, TMEM179B, TMEM201, TMEM214, TMEM216, TMEM219, TMEM221, TMEM223, TMEM235, TMEM39B, TMEM44, TMEM52B, TMEM62, TMEM82, TMEM91, TMIGD2, TNF, TNFAIP8L2-SCNM1, TNFRSF17, TNFSF14, TNPO2, TNXB, TOR1B,
TOR2A, TPCN1, TPST1, TPTE2, TRA2B, TRAF1, TRAP1, TRARG1, TREH, TRIB3, TRIM26, TRIM40, TRIM47, TRIM60, TRIM7, TRIR, TRIT1, TRMT2B, TRNAU1AP, TRPV1, TSGA10IP, TSLIG3C, TSPAN10, TSPAN15, TSPO,
TTLL1, TUBA4A, TULP1, TULP2, TXN2, TYK2, UBA7, UBE2D2, UBE2D4, UBE2H, UBE2L3, UBE2O, UBE2V2, UBE2Z, UBE3C, UBIAD1, UBR7, UBXN1, UBXN11, UBXN2B, UBXN6, UBXN7, UCK1, UCMA, UFC1,
UNKL, UPK3A, UPK3B, UPP1, UQCC1, UQCRC1, UQCRHL, USE1, USHBP1, USP30, USP33, USP4, USP8, UTP11, UTP14A, UTS2, VAMP8, VARS1, VAT1, VAV1, VCL, VHLL, VKORC1, VMO1, VN1R1,
VNN2, VPS25, VPS4B, VPS72, VSIG10, VSTM1, VWCE, WASHC2A, WDR13, WDR45, WDR47, WDR59, WDR62, WDR70, WDR74, WDR81, WDR88, WFDC3, WIPI2, WNT8A, WSB1, WWP2, XPO5, XPO6, YEATS2,
YIF1B, YJU2, YME1L1, YY1AP1, ZBED4, ZBTB17, ZBTB3, ZBTB45, ZBTB46, ZBTB6, ZC3H3, ZER1, ZFAND2B, ZFAT, ZFHX2, ZFP3, ZFP57, ZFP90, ZFYVE1, ZFYVE16, ZFYVE19, ZIM3, ZKSCAN5, ZMAT1, ZMYND19,
ZNF101, ZNF12, ZNF157, ZNF205, ZNF224, ZNF253, ZNF257, ZNF273, ZNF341, ZNF414, ZNF428, ZNF440, ZNF492, ZNF497, ZNF517, ZNF526, ZNF544, ZNF554, ZNF555, ZNF562, ZNF567, ZNF57, ZNF575, ZNF587, ZNF605,
ZNF611, ZNF615, ZNF619, ZNF625, ZNF627, ZNF629, ZNF688, ZNF69, ZNF708, ZNF771, ZNF781, ZNF785, ZNF789, ZNF808, ZNF843, ZNF844, ZNF845, ZNF98, ZSCAN10, ZSWIM1, ZSWIM8, ZUP1

Gene set: FOXF2
forkhead box F2. FOXF2 encodes forkhead box F2, one of many human homologues of the Drosophila melanogaster transcription factor forkhead. FOXF2 is expressed in lung and placenta, and has been shown to transcriptionally activate several lung-specific genes. [provided by RefSeq, Jul 2008] (NCBI Entrez Gene Database, 2295)
Link: http://www.ncbi.nlm.nih.gov/gene/2295
